Organism: Arabidopsis thaliana
Source: Gene Ontology annotations
Aspect: molecular function
Evidence codes: IMP mutant phenotype

Genes annotated directly (1):
- HCT: enables, IMP PMID:15161961

GO term: quinate O-hydroxycinnamoyltransferase activity
Catalysis of the reaction: feruloyl-CoA + quinate = O-feruloylquinate + CoA.
Identifier: GO:0047205
Parent terms: is a O-hydroxycinnamoyltransferase activity
